GO term: intracellular arginine homeostasis
Species: Candidozyma auris
Database: Gene Ontology annotations
Description: A homeostatic process involved in the maintenance of a steady state level of arginine within a cell.
Identifier: GO:0090465
Synonyms: arginine homeostasis; cellular arginine homeostasis
Parent terms: is a intracellular amino acid homeostasis
Aspect: biological process
Evidence codes: IEA electronic annotation

Genes annotated directly (1):
- B9J08_001893: acts upstream of or within, IEA
